Organism: Homo sapiens
Source: Enrichr library BioPlex 2017
Set type: proteins that physically interact with the named protein or belong to its complex
Resource: http://bioplex.hms.harvard.edu/

Genes (11):
BRAF, CD70, HSP90AA4P, HSP90AA5P, HSP90AB3P, HSP90AB4P, HSPA8, MAP2K1, NOCT, SERPINB2, TUBA4A

Set: MAP2K2
